Organism: Homo sapiens
Source: Biocyc, Enrichment Map gene sets

Genes (21):
- CAD (carbamoyl-phosphate synthetase 2, aspartate transcarbamylase, and dihydroorotase)
- DHODH (dihydroorotate dehydrogenase (quinone))
- NME4 (NME/NM23 nucleoside diphosphate kinase 4)
- NME3 (NME/NM23 nucleoside diphosphate kinase 3)
- NTPCR (nucleoside-triphosphatase, cancer-related)
- NME5 (NME/NM23 family member 5)
- NME2 (NME/NM23 nucleoside diphosphate kinase 2)
- TYMS (thymidylate synthetase)
- CTPS1 (CTP synthase 1)
- DUT (deoxyuridine triphosphatase)
- RRM1 (ribonucleotide reductase catalytic subunit M1)
- NME1 (NME/NM23 nucleoside diphosphate kinase 1)
- CTPS2 (CTP synthase 2)
- NME6 (NME/NM23 nucleoside diphosphate kinase 6)
- UMPS (uridine monophosphate synthetase)
- NME7 (NME/NM23 family member 7)
- CMPK1 (cytidine/uridine monophosphate kinase 1)
- CMPK2 (cytidine/uridine monophosphate kinase 2)
- RRM2B (ribonucleotide reductase regulatory TP53 inducible subunit M2B)
- RRM2 (ribonucleotide reductase regulatory subunit M2)
- DTYMK (deoxythymidylate kinase)

Pathway: superpathway of pyrimidine deoxyribonucleotides de novo biosynthesis
Identifier: PWY-7211
